MUSK
Homo sapiens, Harmonizome dataset Kinase Library Tyrosine Kinome Atlas

muscle, skeletal, receptor tyrosine kinase. This gene encodes a muscle-specific tyrosine kinase receptor. The encoded protein may play a role in clustering of the acetylcholine receptor in the postsynaptic neuromuscular junction. Mutations in this gene have been associated with congenital myasthenic syndrome. Alternatively spliced transcript variants have been described.[provided by RefSeq, Oct 2009] (NCBI Entrez Gene Database, 4593)

Set type: kinase
Association: substrate-kinase associations from high-thorughput and low-thoroughput phosphoproteomics data
Measurement: protein expression by mass spectrometry

Genes (100):
GTF2F2, CHRNB1, THRB, CKS2, MAPK7, TRAF3IP2, PADI2, SHROOM1, TPRN, TRIP11, LURAP1L, RUSC2, EGR1, SERPINB9, PRMT3, WWP2, EML4, MRPS27, ITSN1, MAPK1, ANKZF1, MOK, GOPC, ADAM15, KLHDC3,
KLC2, TERT, SUV39H2, ZNF639, CHD2, MAPK15, RPS29, RASGRP4, CEP89, CHAF1B, LYST, NOL10, LILRB1, STX16, CLDN4, NCOA7, TNN, SLCO3A1, USP31, CDKL5, RPS16, ZCCHC3, HDAC6, UBASH3A, TIMMDC1,
NDUFB10, TRPV2, SMG8, DDIAS, ASPM, CSNK2A2, SIRT1, SEC14L1, GFPT1, RPL36AL, SERPINB1, GIMAP4, HPSE, LANCL1, LHX3, LOC102725035, FPR2, SPANXN2, FKBP5, VBP1, MND1, EIF1B, EIF1, BYSL, LMBR1,
MYO7B, PRUNE2, GMPPA, RGS10, IKZF3, TMEM185B, ZNF322, PRDX1, PLPPR4, TRIM58, BUB1, DYRK1B, CMKLR1, HINT1, SPSB1, UBE2E2, UBE2E3, UBE2E1, PCYOX1, CASQ2, C1orf210, PAFAH1B1, SERPINI2, PTPRA, MYL11
